Cell type: Neurons
Organism: Homo sapiens
Source: PanglaoDB
Organ: Brain
Germ layer: Ectoderm

Canonical markers (79):
- AGRP (agouti related neuropeptide)
- AIM2 (absent in melanoma 2)
- AQP1 (aquaporin 1 (Colton blood group))
- ATP6V0A1 (ATPase H+ transporting V0 subunit a1)
- AVP (arginine vasopressin)
- B3GAT2 (beta-1,3-glucuronyltransferase 2)
- BEX1 (brain expressed X-linked 1)
- BEX2 (brain expressed X-linked 2)
- CACNA2D1 (calcium voltage-gated channel auxiliary subunit alpha2delta 1)
- CACNA2D2 (calcium voltage-gated channel auxiliary subunit alpha2delta 2)
- CALB1 (calbindin 1)
- CALB2 (calbindin 2)
- CAMK2N1 (calcium/calmodulin dependent protein kinase II inhibitor 1)
- CELF6 (CUGBP Elav-like family member 6)
- CHAT (choline O-acetyltransferase)
- CHODL (chondrolectin)
- CSF3 (colony stimulating factor 3)
- CXCL1 (C-X-C motif chemokine ligand 1)
- CXCR5 (C-X-C motif chemokine receptor 5)
- DDN (dendrin)
- DLG4 (discs large MAGUK scaffold protein 4)
- DYNC1I1 (dynein cytoplasmic 1 intermediate chain 1)
- ELAVL3 (ELAV like RNA binding protein 3)
- ENO2 (enolase 2)
- EPO (erythropoietin)
- FBLN2 (fibulin 2)
- FMO1 (flavin containing dimethylaniline monoxygenase 1)
- GABRA1 (gamma-aminobutyric acid type A receptor subunit alpha1)
- GHSR (growth hormone secretagogue receptor)
- GNG2 (G protein subunit gamma 2)
- ICAM5 (intercellular adhesion molecule 5)
- IFIT3 (interferon induced protein with tetratricopeptide repeats 3)
- IGF1 (insulin like growth factor 1)
- ISL1 (ISL LIM homeobox 1)
- KCNMA1 (potassium calcium-activated channel subfamily M alpha 1)
- LUZP2 (leucine zipper protein 2)
- MATN2 (matrilin 2)
- MECP2 (methyl-CpG binding protein 2)
- MEG3 (maternally expressed 3)
- MYO5A (myosin VA)
- NDN (necdin, MAGE family member)
- NECAB2 (N-terminal EF-hand calcium binding protein 2)
- NEFH (neurofilament heavy chain)
- NEFM (neurofilament medium chain)
- NPY (neuropeptide Y)
- NRGN (neurogranin)
- OMP (olfactory marker protein)
- PACSIN1 (protein kinase C and casein kinase substrate in neurons 1)
- PCP4 (Purkinje cell protein 4)
- PCSK2 (proprotein convertase subtilisin/kexin type 2)
- PNISR (PNN interacting serine and arginine rich protein)
- PPP1R1B (protein phosphatase 1 regulatory inhibitor subunit 1B)
- PRPH (peripherin)
- PRUNE2 (prune homolog 2 with BCH domain)
- PTK2B (protein tyrosine kinase 2 beta)
- PTPN11 (protein tyrosine phosphatase non-receptor type 11)
- RBFOX3 (RNA binding fox-1 homolog 3)
- RESP18 (regulated endocrine specific protein 18)
- RIN1 (Ras and Rab interactor 1)
- RORA (RAR related orphan receptor A)
- SCN2B (sodium voltage-gated channel beta subunit 2)
- SCRG1 (stimulator of chondrogenesis 1)
- SGIP1 (SH3GL interacting endocytic adaptor 1)
- SHISA2 (shisa family member 2)
- SLC11A1 (solute carrier family 11 member 1)
- SLC12A5 (solute carrier family 12 member 5)
- SLC17A6 (solute carrier family 17 member 6)
- SLC17A7 (solute carrier family 17 member 7)
- SLC1A1 (solute carrier family 1 member 1)
- SLC36A4 (solute carrier family 36 member 4)
- SNAP25 (synaptosome associated protein 25)
- SNHG11 (small nucleolar RNA host gene 11)
- STMN2 (stathmin 2)
- STX1A (syntaxin 1A)
- TFF3 (trefoil factor 3)
- TH (tyrosine hydroxylase)
- TUBB3 (tubulin beta 3 class III)
- VGF (VGF nerve growth factor inducible)
- VSNL1 (visinin like 1)

Other markers (124):
AAK1, ABAT, ACSL4, AKAP8L, ARHGDIG, ARID4A, ATP6V1H, CACNB3, CACNB4, CACNG2, CBARP, CCDC28B, CCK, CDK5, CHD6, CHN1, CLSTN3, CMIP, CNRIP1, CNTNAP2, COPG1, CPLX1, CPNE6, CSPP1, CTTNBP2,
CTXN2, DGKB, DIPK1B, DISP2, DLGAP1, DNER, DNM3, DTD1, DUSP26, DYNC2I1, DZANK1, EML5, FAM181B, FBXW7, FLYWCH1, FRRS1L, GABBR2, GABRG2, GAD1, GNAI1, GNL3L, GPATCH8, GPR162, GPRASP2, GRIA3,
GRIA4, GRM5, HAP1, HDAC11, HOXC8, HPCA, KCNC1, KCNK1, KMT2C, MAGEE1, MAP7D2, MATK, MIAT, NAPG, NBEA, NCALD, NECAB3, NICN1, NMT1, NRN1, NRSN2, NWD2, OGFOD1, PABPN1, PCLO,
PDE1A, PNCK, PPP1R14C, PPP1R9A, PQBP1, PRMT2, PROX1, RASGRF1, RB1CC1, RERE, RGS17, RGS7BP, RHBDD2, RIMS3, RIT2, RNF220, RNPC3, RYR2, SACS, SAFB, SAFB2, SCAMP1, SCN1A, SCN8A, SFSWAP,
SLC30A9, SLC32A1, SLC6A17, SPOCK3, ST8SIA3, SYNE1, SYNPR, SYT5, TCEAL3, TCEAL5, TCEAL6, TESC, TMEM130, TMEM179, TMEM191C, TMEM59L, TMEM91, TRIP11, TRO, ZCCHC12, ZCCHC7, ZIC1, ZMYND11, ZRSR2P1
